# Caesarean section

Organism: Homo sapiens
Source: Human Phenotype Ontology gene annotations

Delivery of a fetus through surgical incisions made through the abdominal wall (laparotomy) and the uterine wall (hysterotomy).

Genes with this phenotype in their diseases (27):
- AGTPBP1 (ATP/GTP binding carboxypeptidase 1): neurodegeneration, childhood-onset, with cerebellar atrophy (OMIM:618276, 7/13)
- ANKRD11 (ankyrin repeat domain 11): KBG syndrome (OMIM:148050, 19/42)
- ARSB (arylsulfatase B): mucopolysaccharidosis type 6 (OMIM:253200, 16/28)
- ASXL3 (ASXL transcriptional regulator 3): Bainbridge-Ropers syndrome (OMIM:615485, 9/12)
- CACNA1D (calcium voltage-gated channel subunit alpha1 D): Primary hyperaldosteronism-seizures-neurological abnormalities syndrome (ORPHA:369929, frequent)
- CHD8 (chromodomain helicase DNA binding protein 8): intellectual developmental disorder with autism and macrocephaly (OMIM:615032, 4/12)
- COQ4 (coenzyme Q4): neonatal encephalomyopathy-cardiomyopathy-respiratory distress syndrome (OMIM:616276, 4/6)
- DHRS3 (dehydrogenase/reductase 3): craniosynostosis-scoliosis syndrome (OMIM:621499, 2/2)
- EEFSEC (eukaryotic elongation factor, selenocysteine-tRNA specific): neurodevelopmental disorder with progressive spasticity and brain abnormalities (OMIM:621102, 1/1)
- KCNK3 (potassium two pore domain channel subfamily K member 3): developmental delay with sleep apnea (OMIM:621402, 4/9)
- LGI1 (leucine rich glioma inactivated 1): developmental and epileptic encephalopathy 121 (OMIM:621475, 1/4)
- MAU2 (MAU2 sister chromatid cohesion factor): Cornelia de Lange syndrome 7 (OMIM:621570, 1/1)
- MCM4 (minichromosome maintenance complex component 4): primary immunodeficiency with natural-killer cell deficiency and adrenal insufficiency (OMIM:609981, 5/6)
- MTM1 (myotubularin 1): X-linked myotubular myopathy (OMIM:310400, 19/42)
- NOTCH3 (notch receptor 3): autosomal recessive cerebral arteriopathy with subcortical infarcts and leukoencephalopathy 1 (OMIM:621295, 1/1)
- OPA1 (OPA1 mitochondrial dynamin like GTPase): mitochondrial DNA depletion syndrome 14B (cardioencephalomyopathic type) (OMIM:616896, 1/2)
- PGBD5 (piggyBac transposable element derived 5): neurodevelopmental disorder with seizures, hypotonia, and variable spasticity (OMIM:621482, 1/10)
- POLR3A (RNA polymerase III subunit A): Wiedemann-Rautenstrauch syndrome (ORPHA:3455, frequent)
- POR (cytochrome p450 oxidoreductase): Antley-Bixler syndrome with genital anomalies and disordered steroidogenesis (OMIM:201750, 1/3)
- PTCD3 (pentatricopeptide repeat domain 3): combined oxidative phosphorylation deficiency 51 (OMIM:619057, 1/1)
- PTPMT1 (protein tyrosine phosphatase mitochondrial 1): neurodevelopmental disorder with ataxia and brain abnormalities (OMIM:621199, 1/1)
- SATB1 (SATB homeobox 1): KOHLSCHUTTER-TONZ SYNDROME-LIKE (OMIM:619229, 6/25)
- SPINK5 (serine peptidase inhibitor Kazal type 5): Netherton syndrome (OMIM:256500, 1/1)
- TAF1 (TATA-box binding protein associated factor 1): intellectual developmental disorder, X-linked, syndromic 33 (OMIM:300966, 6/10)
- TAOK1 (TAO kinase 1): developmental delay with or without intellectual impairment or behavioral abnormalities (OMIM:619575, 5/20)
- WDR83OS (WD repeat domain 83 opposite strand): neurodevelopmental disorder with variable familial hypercholanemia (OMIM:621016, 4/13)
- ZFX (zinc finger protein X-linked): intellectual developmental disorder, X-linked, syndromic 37 (OMIM:301118, 9/18)

Identifier: HP:0011410
Parent terms: is a Abnormal delivery
